Phenotype: abnormal pineal gland physiology
Species: Mus musculus
Database: Mouse Genome Informatics, Mammalian Phenotype annotations of single-gene genotypes
Description: any functional anomaly of the small flattened endocrine gland located in the depression between the superior colliculi of the brain
Identifier: MP:0011728
Synonyms: abnormal conarium physiology; abnormal corpus pineale physiology; abnormal epiphysis cerebri physiology; abnormal glandula pinealis physiology; abnormal pineal body function; abnormal pineal body physiology
Parent terms: is a abnormal neuroendocrine gland physiology
Child terms with annotated genes: abnormal pineal gland melatonin secretion (2)

Genes whose perturbation gives this phenotype (1):
- Aanat (arylalkylamine N-acetyltransferase): Aanat<rs216509331-A>/Aanat<rs216509331-A> PMID:3620949

Further genes annotated to more specific terms (1):
Asmt
